Disease: advanced sleep phase syndrome
Species: Danio rerio
Database: Alliance of Genome Resources disease annotations
Description: A sleep disorder that involves an altered circadian rhythm resulting in falling asleep in early evening and awaking very early in the morning.
Identifier: DOID:0050628
Synonyms: circadian rhythm sleep disorders; disturbed nyctohemeral rhythm; disturbed nyctohemeral rhythms; familial advanced sleep-phase syndrome; non 24 hour sleep wake disorder; nonorganic sleep wake cycle disorders
Parent terms: is a autosomal dominant disease; is a sleep disorder; is a Dyssomnias; is a Chronobiology Disorders; is a Occupational Diseases
Child terms with annotated genes: advanced sleep phase syndrome 4 (1); advanced sleep phase syndrome 1 (1); advanced sleep phase syndrome 2 (2); advanced sleep phase syndrome 3 (1); delayed sleep phase syndrome (4)
Evidence codes: IEA electronic annotation

Associated genes (8):
- aanat1 (aralkylamine N-acetyltransferase 1): implicated via orthology, IEA based on AANAT (Hsa)
- aanat2 (aralkylamine N-acetyltransferase 2): implicated via orthology, IEA based on AANAT (Hsa)
- csnk1a1 (casein kinase 1, alpha 1): implicated via orthology, IEA based on HRR25 (Sce)
- csnk1da (casein kinase 1, delta a): implicated via orthology, IEA based on CSNK1D (Hsa), HRR25 (Sce)
- csnk1db (casein kinase 1, delta b): implicated via orthology, IEA based on CSNK1D (Hsa), HRR25 (Sce)
- csnk1e (casein kinase 1, epsilon): implicated via orthology, IEA based on HRR25 (Sce)
- per2 (period circadian clock 2): implicated via orthology, IEA based on PER2 (Hsa)
- per3 (period circadian clock 3): implicated via orthology, IEA based on PER3 (Hsa)

Further genes annotated to more specific terms (5):
cry1a, cry1b, timeless, cry3b, cry3a
